GO term: RNA polymerase II preinitiation complex assembly
Species: Candida parapsilosis CDC317
Database: Gene Ontology annotations
Description: The formation of a large multiprotein-DNA complex that self-assembles on gene promoter through the sequential recruitment of the general initiation factors that compose the preinitiation complex (PIC) (which may include TFIIA, TFIIB, TFIID, TFIIE, TFIIF, and TFIIH complexes). The PIC engages RNA polymerase II on its DNA template strand and sparks polymerization of the first few RNA nucleotides of the nascent transcript, of which 8 are base-paired with the DNA template within a DNA bubble. PIC assembly may result in a pause step, which marks the end of the PIC assembly and may be followed by promoter clearance (exact synonym: promoter escape). For RNA polymerase II PIC assembly is preceded by the formation of a nucleosome-free region that allows the transcription machinery to access the promoter DNA.
Identifier: GO:0051123
Synonyms: RNA polymerase II transcription PIC biosynthesis; RNA polymerase II transcription PIC formation; RNA polymerase II transcriptional preinitiation complex assembly; RNA polymerase II transcriptional preinitiation complex formation
Parent terms: is a transcription preinitiation complex assembly; part of transcription initiation at RNA polymerase II promoter
Aspect: biological process
Evidence codes: IEA electronic annotation

Genes annotated directly (1):
- SUA71 (transcription factor TFIIB): acts upstream of or within, IEA
